Disease: amelogenesis imperfecta type 1E
Species: Xenopus laevis
Database: Alliance of Genome Resources disease annotations
Description: An amelogenesis imperfecta that has material basis in X-linked dominant mutation in the gene encoding amelogenin (AMELX).
Identifier: DOID:0110058
Synonyms: AI1E; AIH1; AMELOGENESIS IMPERFECTA, HYPOMATURATION TYPE, WITH SNOW-CAPPED TEETH; amelogenesis imperfecta hypomaturationtype with snow-capped teeth; amelogenesis imperfecta, hypoplastic/hypomaturation, X-linked 1; amelogenesis imperfecta, type 1E, with snow-capped teeth
Parent terms: is a X-linked dominant disease; is a amelogenesis imperfecta
Evidence codes: IEA electronic annotation

Associated genes (2):
- amelx.L (amelogenin X-linked L homeolog): implicated via orthology, IEA based on AMELX (Hsa)
- amelx.S (amelogenin X-linked S homeolog): implicated via orthology, IEA based on AMELX (Hsa)
